Organism: Mus musculus
Source: RegNetwork

Targets (165):
1110059E24Rik, Adam23, Akap9, Ankrd1, Arhgef18, Arid1b, Arih1, Atad1, Atp6v1a, B3glct, BC048403, Bcl11b, Bcl2l11, Birc3, Boc, Bptf, Btaf1, Cacna1g, Casp8ap2, Ccdc102a, Ccdc169, Ccdc68, Cflar, Clcn2, Clstn1,
Cmtm8, Cnbp, Cnksr3, Cntn6, Cramp1, Creb1, Crebrf, Cts8, Cttnbp2, Cyp26a1, Dcun1d4, Ddx10, Dennd2b, Dleu7, Dll1, Dmtf1, Dph6, Epb41l2, Epha7, Etaa1, Ewsr1, F3, Fhip1b, Foxj3, Gabra2,
Gata3, Gm5592, Gm9696, Gm9968, Golga2, Gpr183, Grk6, Gtf2b, Gtf2h1, Gucy1b1, Hat1, Herc2, Herpud1, Hivep1, Hmgb2, Hnrnpm, Hoxd1, Ifit2, Igf2bp3, Igfbp1, Il1rap, Iqgap1, Irf2bp2, Irx5, Itm2c,
Kat6a, Kctd3, Klrc1, Kmt2e, Kpna3, Kpna6, Lin28b, Lin54, Lrp1b, Lrrc42, Lrrk2, Mbd2, Med13, Mef2a, Ms4a4c, Mthfs, Naa20, Ncoa2, Nfkbia, Nodal, Nog, Npy6r, Nr1h5, Nr2f2, Nr3c2,
Nr4a2, Nudt16, Orc1, Papola, Pcf11, Pcnx4, Pdcd10, Phrf1, Prkag2, Prss23, Ptprd, Rad21, Rbbp9, Rbl2, Rbm25, Ret, Rev1, Rhebl1, Rhot1, Rnf19b, Rnf220, Rprd2, Satb2, Scamp5, Schip1,
Serpinb1b, Set, Sfswap, Slc2a12, Slc4a4, Smad6, Snrnp48, Snx16, Sort1, Srgap3, Ssbp1, Stam2, Strbp, Stx7, Supt20, Suv39h2, Tbc1d4, Tbcel, Timm10, Tnp1, Topbp1, Tshz3, Tspan1, Ttc19, Tubgcp5,
Tyr, Ube2a, Ugcg, Utp18, Vcf2, Vps26a, Vti1a, Xiap, Xkr6, Xrn2, Zbtb7a, Zfand6, Zfp292, Zfp652, Zfp872

Regulator: mmu-miR-467a-3p
